Lnc-SNHG1
Homo sapiens, LncTarD

Negatively regulated targets (1):
- MIR497 (microRNA 497): Non-small cell lung cancer, sponge, cell growth(+);cancer progression(+); PMID 30454699
